Organism: Homo sapiens
Source: Harmonizome dataset GO Biological Process Annotations 2023
Set type: biological process
Association: gene-biological process associations from curated gene annotations
Measurement: association by literature curation

Genes (13):
NLRC4 PGLYRP3 HLA-DRB1 HLA-A PGLYRP4 CD1D HLA-B NOD2 NOD1 SSC5D PGLYRP1 PGLYRP2 NAIP

Set: detection of bacterium
The series of events in which a stimulus from a bacterium is received and converted into a molecular signal. (Gene Ontology, GO_0016045)
Link: http://amigo.geneontology.org/amigo/term/GO_0016045
